# Inh L1 SST P4HA3, allen brain

Organism: Homo sapiens
Source: Human Reference Atlas ASCT+B tables
Organ: allen brain
References: Bakken, Trygve E et al. 2021. “Comparative Cellular Analysis of Motor Cortex in Human, Marmoset and Mouse.” Nature 598 (7879): 111–19. https://doi.org/10.1038/s41586-021-03465-8.; https://doi.org/10.1038/s41586-021-03465-8

Gene markers (3):
ARHGAP42, FOXO1, ST8SIA6

Located in: Primary motor cortex
